# SRSF2

Organism: Homo sapiens
Source: miEAA, NPInter precursor

microRNAs (5):
hsa-mir-107 hsa-mir-206 hsa-mir-216b hsa-mir-320a hsa-mir-6838
